Set: PMC6547541-13059 2019 1713 MOESM2 ESM.xlsx-PageRank DN-Unnamed 59
Species: Homo sapiens
Database: Enrichr library Rummagene signatures
Study: PMC6547541
Set type: gene sets mined from supplementary tables of open-access papers
Resource: https://rummagene.com/

Labelled down (80):
- GTF2IRD1 (GTF2I repeat domain containing 1)
- HCFC1 (host cell factor C1)
- HIF1A (hypoxia inducible factor 1 subunit alpha)
- IRAK1 (interleukin 1 receptor associated kinase 1)
- IREB2 (iron responsive element binding protein 2)
- MAP3K5 (mitogen-activated protein kinase kinase kinase 5)
- MECP2 (methyl-CpG binding protein 2)
- MLLT1 (MLLT1 super elongation complex subunit)
- MNAT1 (MNAT1 component of CDK activating kinase)
- NCOA2 (nuclear receptor coactivator 2)
- NFKB2 (nuclear factor kappa B subunit 2)
- NFKBIL1 (NFKB inhibitor like 1)
- NFXL1 (nuclear transcription factor, X-box binding like 1)
- NKX6-1 (NK6 homeobox 1)
- NOS1 (nitric oxide synthase 1)
- NPAS2 (neuronal PAS domain protein 2)
- NR2F2 (nuclear receptor subfamily 2 group F member 2)
- NR2F6 (nuclear receptor subfamily 2 group F member 6)
- NR5A2 (nuclear receptor subfamily 5 group A member 2)
- NSD3 (nuclear receptor binding SET domain protein 3)
- NUP85 (nucleoporin 85)
- OTUD7B (OTU deubiquitinase 7B)
- OTX1 (orthodenticle homeobox 1)
- PATZ1 (POZ/BTB and AT hook containing zinc finger 1)
- PAWR (pro-apoptotic WT1 regulator)
- PDPK1 (3-phosphoinositide dependent protein kinase 1)
- PDPK2P (3-phosphoinositide dependent protein kinase 2, pseudogene)
- PIM1 (Pim-1 proto-oncogene, serine/threonine kinase)
- PINK1 (PTEN induced kinase 1)
- PKIG (cAMP-dependent protein kinase inhibitor gamma)
- PLA2G10 (phospholipase A2 group X)
- PRDM16 (PR/SET domain 16)
- PRKDC (protein kinase, DNA-activated, catalytic subunit)
- PTK2B (protein tyrosine kinase 2 beta)
- PTPN22 (protein tyrosine phosphatase non-receptor type 22)
- RAB27A (RAB27A, member RAS oncogene family)
- RBM14 (RNA binding motif protein 14)
- RBM14-RBM4 (RBM14-RBM4 readthrough)
- RBX1 (ring-box 1)
- RHOG (ras homolog family member G)
- RPL7 (ribosomal protein L7)
- RPLP0 (ribosomal protein lateral stalk subunit P0)
- RPLP0P6 (ribosomal protein lateral stalk subunit P0 pseudogene 6)
- SAFB2 (scaffold attachment factor B2)
- SCRT2 (scratch family transcriptional repressor 2)
- SETD7 (SET domain containing 7, histone lysine methyltransferase)
- SFPQ (splicing factor proline and glutamine rich)
- SIX3 (SIX homeobox 3)
- SLC9A1 (solute carrier family 9 member A1)
- SMAD1 (SMAD family member 1)
- SMAD6 (SMAD family member 6)
- SMARCA2 (SWI/SNF related BAF chromatin remodeling complex subunit ATPase 2)
- SMARCB1 (SWI/SNF related BAF chromatin remodeling complex subunit B1)
- SMARCD3 (SWI/SNF related BAF chromatin remodeling complex subunit D3)
- SMYD3 (SET and MYND domain containing 3)
- SORBS3 (sorbin and SH3 domain containing 3)
- SRPK1 (SRSF protein kinase 1)
- STRAP (serine/threonine kinase receptor associated protein)
- TADA3 (transcriptional adaptor 3)
- TAF11 (TATA-box binding protein associated factor 11)
- TARBP2 (TARBP2 subunit of RISC loading complex)
- TFAM (transcription factor A, mitochondrial)
- TICAM1 (TIR domain containing adaptor molecule 1)
- TNIP2 (TNFAIP3 interacting protein 2)
- TOB2 (transducer of ERBB2, 2)
- TOP1 (DNA topoisomerase I)
- TRIB2 (tribbles pseudokinase 2)
- TRIM11 (tripartite motif containing 11)
- TRIM24 (tripartite motif containing 24)
- TRIM38 (tripartite motif containing 38)
- USP16 (ubiquitin specific peptidase 16)
- VARS2 (valyl-tRNA synthetase 2, mitochondrial)
- WDR5 (WD repeat domain 5)
- WWC1 (WW and C2 domain containing 1)
- XRCC6 (X-ray repair cross complementing 6)
- YAP1 (Yes1 associated transcriptional regulator)
- ZBTB16 (zinc finger and BTB domain containing 16)
- ZNF205 (zinc finger protein 205)
- ZNF598 (zinc finger protein 598, E3 ubiquitin ligase)
- ZNF710 (zinc finger protein 710)
